GOMF_RNA_POLYMERASE_INHIBITOR_ACTIVITY
Homo sapiens, MSigDB 2026.2.Hs, GO molecular function

RNA polymerase inhibitor activity

Exact source: GO:0140870

Members (9):
PPP1R15A NELFE NELFCD SUPT4H1 DDX21 UVSSA SUPT5H NELFB NELFA
